Organism: Homo sapiens
Source: Gene Ontology annotations
Aspect: biological process
Evidence codes: IBA biological aspect of ancestor; IEA electronic annotation; IGI genetic interaction; IMP mutant phenotype

Genes annotated directly (2):
- COX10: involved in, IMP PMID:12928484; IBA; IEA
- COX15 (cytochrome c oxidase assembly factor COX15): involved in, IGI with COX15 PMID:12474143; IEA; IBA

Genes annotated directly: involved in, IEA (7):
- ALAD (aminolevulinate dehydratase)
- ALAS1 (5'-aminolevulinate synthase 1)
- CPOX (coproporphyrinogen oxidase)
- HMBS (hydroxymethylbilane synthase)
- PPOX (protoporphyrinogen oxidase)
- UROD (uroporphyrinogen decarboxylase)
- UROS (uroporphyrinogen III synthase)

GO term: heme A biosynthetic process
The chemical reactions and pathways resulting in the formation of heme A, a derivative of heme found in cytochrome aa3.
Identifier: GO:0006784
Synonyms: haem A biosynthesis; haem A biosynthetic process; heme A anabolism; heme A biosynthesis; heme A formation; heme A synthesis
Parent terms: is a heme biosynthetic process
